lacrimal gland development
Homo sapiens, Gene Ontology annotations

The process whose specific outcome is the progression of the lacrimal gland over time, from its formation to the mature structure. The lacrimal gland produces secretions that lubricate and protect the cornea of the eye.

Identifier: GO:0032808
Parent terms: is a gland development; part of exocrine system development
Aspect: biological process
Evidence codes: IMP mutant phenotype; ISS sequence or structural similarity

Genes annotated directly (3):
- FGF10 (fibroblast growth factor 10): involved in, IMP PMID:17213838
- FGFR2 (fibroblast growth factor receptor 2): involved in, ISS
- IGSF3 (immunoglobulin superfamily member 3): involved in, IMP PMID:24372406
